tRNA (5-carboxymethyluridine(34)-5-O)-methyltransferase activity
Saccharomyces cerevisiae S288C, Gene Ontology annotations

Catalysis of the reaction: 5-(carboxymethyl)uridine34 in tRNA + S-adenosyl-L-methionine = 5-(2-methoxy-2-oxoethyl)uridine34 in tRNA + S-adenosyl-L-homocysteine. The methylation occurs on the modified base.

Identifier: GO:0106335
Parent terms: is a tRNA (uridine) methyltransferase activity
Aspect: molecular function
Evidence codes: IBA biological aspect of ancestor; IEA electronic annotation

Genes annotated directly (1):
- TRM9 (tRNA (carboxymethyluridine(34)-5-O)-methyltransferase): enables, IEA; IBA
